TREML1
Homo sapiens, Harmonizome dataset Pathway Commons Protein-Protein Interactions

triggering receptor expressed on myeloid cells-like 1. This gene encodes a member of the triggering receptor expressed on myeloid cells-like (TREM) family. The encoded protein is a type 1 single Ig domain orphan receptor localized to the alpha-granule membranes of platelets. The encoded protein is involved in platelet aggregation, inflammation, and cellular activation and has been linked to Gray platelet syndrome. Alternative splicing results in multiple transcript variants [provided by RefSeq, Nov 2012] (NCBI Entrez Gene Database, 340205)

Link: http://www.ncbi.nlm.nih.gov/gene/340205
Set type: interacting protein
Association: protein-protein associations from low-throughput or high-throughput protein-protein interaction data
Measurement: association by data aggregation

Genes (2):
- PTPN11 (protein tyrosine phosphatase non-receptor type 11)
- PTPN6 (protein tyrosine phosphatase non-receptor type 6)
